# arylalkyl acylamidase activity

Organism: Macaca mulatta
Source: Gene Ontology annotations
Aspect: molecular function
Evidence codes: IEA electronic annotation

Catalysis of the reaction: H2O + N-acetylarylalkylamine = acetate + arylalkylamine.

Genes annotated directly (1):
- AADAC (arylacetamide deacetylase): enables, IEA

Identifier: GO:0047416
Parent terms: is a hydrolase activity, acting on carbon-nitrogen (but not peptide) bonds, in linear amides
